Organism: Mus musculus
Source: Alliance of Genome Resources disease annotations
Evidence codes: IEA electronic annotation

Associated genes (5):
- Trrap (transformation/transcription domain-associated protein): implicated via orthology, IEA based on trrap (Dre)
- Grhl2 (grainyhead like transcription factor 2): implicated via orthology, IEA based on grhl2b (Dre)
- Dspp (dentin sialophosphoprotein): implicated via orthology, IEA based on DSPP (Hsa)
- Atp11a (ATPase, class VI, type 11A): implicated via orthology, IEA based on ATP11A (Hsa)
- Espn (espin): implicated via orthology, IEA based on ESPN (Hsa)

Further genes annotated to more specific terms (65):
Acta2, Cd164, Myo3a, Actbl2, Wfs1, Col11a1, Trpv4, Kcnq4, Eya4, Atoh1, Acta1, Diaph2, Osbpl2, Myo7a, Gjb2, Six1, Gsdme, Actg2, Gjb3, Ptprq, Kitl, Gjb6, Slc12a2, Tmc1, Abcc1,
Epha10, Nlrp3, Atp2b2, Actg1, Diaph1, Map1b, Tbc1d24, Dmxl2, Pls1, Pou4f3, Greb1l, Tecta, Slc17a8, Pde1c, Ccdc50, Diablo, Myh14, Mir96, Ceacam16, Actc1, Col11a2, Tnc, P2rx2, Mcm2, Myh9,
Usp48, Coch, Elmod3, Crym, Rest, Pi4kb, Thoc1, Homer2, Ripor2, Slc44a4, Lmx1a, Tmem43, Diaph3, Myo6, Actb

Disease: autosomal dominant nonsyndromic deafness
A nonsyndromic deafness characterized by an autosomal dominant inheritance mode.
Identifier: DOID:0050564
Synonyms: autosomal dominant deafness; AUTOSOMAL DOMINANT NONSYNDROMIC HEARING IMPAIRMENT; AUTOSOMAL DOMINANT NONSYNDROMIC HEARING LOSS; AUTOSOMAL DOMINANT NON-SYNDROMIC SENSORINEURAL DEAFNESS TYPE DFNA
Parent terms: is a nonsyndromic deafness; is a autosomal dominant disease; is a sensorineural hearing loss
Child terms with annotated genes: autosomal dominant auditory neuropathy 1 (3); autosomal dominant nonsyndromic deafness 37 (1); autosomal dominant nonsyndromic deafness 80 (1); autosomal dominant nonsyndromic deafness 82 (1); autosomal dominant nonsyndromic deafness 84 (1); autosomal dominant nonsyndromic deafness 85 (1); autosomal dominant nonsyndromic deafness 87 (1); autosomal dominant nonsyndromic deafness 90 (1); autosomal dominant nonsyndromic deafness 81 (1); autosomal dominant nonsyndromic deafness 83 (1); autosomal dominant nonsyndromic deafness 86 (1); autosomal dominant nonsyndromic deafness 88 (1); autosomal dominant nonsyndromic deafness 89 (1); autosomal dominant nonsyndromic deafness 71 (1); autosomal dominant nonsyndromic deafness 72 (1); autosomal dominant nonsyndromic deafness 73 (1); autosomal dominant nonsyndromic deafness 34 (1); autosomal dominant nonsyndromic deafness 1 (1); autosomal dominant nonsyndromic deafness 10 (1); autosomal dominant nonsyndromic deafness 11 (1); autosomal dominant nonsyndromic deafness 12 (1); autosomal dominant nonsyndromic deafness 13 (1); autosomal dominant nonsyndromic deafness 15 (1); autosomal dominant nonsyndromic deafness 17 (1); autosomal dominant nonsyndromic deafness 20 (7); autosomal dominant nonsyndromic deafness 21 (1); autosomal dominant nonsyndromic deafness 22 (1); autosomal dominant nonsyndromic deafness 23 (1); autosomal dominant nonsyndromic deafness 25 (2); autosomal dominant nonsyndromic deafness 27 (1); autosomal dominant nonsyndromic deafness 28 (1); autosomal dominant nonsyndromic deafness 2A (1); autosomal dominant nonsyndromic deafness 2B (1); autosomal dominant nonsyndromic deafness 36 (1); autosomal dominant nonsyndromic deafness 3A (1); autosomal dominant nonsyndromic deafness 3B (1); autosomal dominant nonsyndromic deafness 40 (1); autosomal dominant nonsyndromic deafness 41 (1); autosomal dominant nonsyndromic deafness 44 (1); autosomal dominant nonsyndromic deafness 4A (2); autosomal dominant nonsyndromic deafness 4B (1); autosomal dominant nonsyndromic deafness 5 (1); autosomal dominant nonsyndromic deafness 50 (1); autosomal dominant nonsyndromic deafness 56 (1); autosomal dominant nonsyndromic deafness 6 (1); autosomal dominant nonsyndromic deafness 64 (1); autosomal dominant nonsyndromic deafness 65 (1); autosomal dominant nonsyndromic deafness 66 (1); autosomal dominant nonsyndromic deafness 67 (1); autosomal dominant nonsyndromic deafness 68 (1); autosomal dominant nonsyndromic deafness 69 (1); autosomal dominant nonsyndromic deafness 7 (1); autosomal dominant nonsyndromic deafness 70 (1); autosomal dominant nonsyndromic deafness 9 (1); autosomal dominant nonsyndromic deafness 78 (1); autosomal dominant nonsyndromic deafness 74 (1); autosomal dominant nonsyndromic deafness 75 (1); autosomal dominant nonsyndromic deafness 76 (1); autosomal dominant nonsyndromic deafness 77 (1); autosomal dominant auditory neuropathy 3 (1)
